Compound: GNE-616
Species: Homo sapiens
Database: DGIdb

Targets (7):
- SCN1A (sodium voltage-gated channel alpha subunit 1): blocker; GuideToPharmacology
- SCN2A (sodium voltage-gated channel alpha subunit 2): blocker; GuideToPharmacology
- SCN3A (sodium voltage-gated channel alpha subunit 3): blocker; GuideToPharmacology
- SCN4A (sodium voltage-gated channel alpha subunit 4): blocker; GuideToPharmacology
- SCN5A (sodium voltage-gated channel alpha subunit 5): blocker; GuideToPharmacology
- SCN8A (sodium voltage-gated channel alpha subunit 8): blocker; GuideToPharmacology
- SCN9A (sodium voltage-gated channel alpha subunit 9): blocker; GuideToPharmacology
